# tRNA-specific ribonuclease activity

Organism: Sus scrofa
Source: Gene Ontology annotations
Aspect: molecular function
Evidence codes: IEA electronic annotation; ISS sequence or structural similarity

Catalysis of the hydrolysis of phosphodiester bonds in tRNA molecules.

Genes annotated directly (2):
- ANG (angiogenin): enables, ISS; IEA
- ELAC1 (elaC ribonuclease Z 1): enables, IEA

Further genes annotated to more specific terms (15):
RPP30, TSEN2, POP7, POP4, ELAC2, POP1, RPP38, RPP25, Sus scrofa (pig) Nuclear RNase P (ENSSSCG00000021726.3), PRORP, RPP21, POP5, TSEN34, Sus scrofa (pig) Nuclear RNase P (multiple genes), Sus scrofa (pig) Nuclear RNase P (ENSSSCG00000020439.2)

Identifier: GO:0004549
Synonyms: tRNA-specific RNase activity
Parent terms: is a RNA nuclease activity; is a catalytic activity, acting on a tRNA
Child terms with annotated genes: tRNA-intron lyase activity (2); ribonuclease P activity (12); 3'-tRNA processing endoribonuclease activity (2)
